Leukocyte, Lymph
Homo sapiens, CellMarker 2.0

Cell Ontology: CL:0000738
Papers: Single-Cell Survey of Human Lymphatics Unveils Marked Endothelial Cell Heterogeneity and Mechanisms of Homing for Neutrophils. Immunity 2019 (PMID 31402260)
Tissue: Lymph
Condition: normal

Marker genes (1):
- PTPRC (protein tyrosine phosphatase receptor type C): experiment (PMID 31402260)
